microRNA: rno-miR-382-5p
Species: Rattus norvegicus
Database: miRDB v6.0
Method: targets predicted by MirTarget, scored from 50 to 100; a score above 80 is most likely real

Predicted targets, score 80 to 90 (21):
- Gpr22 (G protein-coupled receptor 22)
- Hnrnpd (heterogeneous nuclear ribonucleoprotein D)
- Rpl15 (ribosomal protein L15)
- Tmem33 (transmembrane protein 33)
- Lhx8 (LIM homeobox 8)
- Slc71a2 (solute carrier family 71 member 2)
- Cxxc4 (CXXC finger protein 4)
- Plekha1 (pleckstrin homology domain containing A1)
- Gng10 (G protein subunit gamma 10)
- Vsnl1 (visinin-like 1)
- Rnf115 (ring finger protein 115)
- Ddx3y (DEAD box helicase 3, Y-linked)
- Mcm2 (minichromosome maintenance complex component 2)
- Negr1 (neuronal growth regulator 1)
- Otud6b (OTU deubiquitinase 6B)
- Bank1 (B-cell scaffold protein with ankyrin repeats 1)
- Mapk1ip1l (mitogen-activated protein kinase 1 interacting protein 1-like)
- Prps2 (phosphoribosyl pyrophosphate synthetase 2)
- Mettl21c (methyltransferase 21C, AARS1 lysine)
- Evi2a (ecotropic viral integration site 2A)
- Arih2 (ariadne RBR E3 ubiquitin protein ligase 2)

Predicted targets, score 90 to 100 (4):
- Fstl5 (follistatin-like 5)
- Pik3ca (phosphatidylinositol-4,5-bisphosphate 3-kinase, catalytic subunit alpha)
- Plcb4 (phospholipase C, beta 4)
- Ppp3cc (protein phosphatase 3 catalytic subunit gamma)

Transcript models since retired from RefSeq, score 80 or more (1):
NM_001014126
